Organism: Mus musculus
Source: Gene Ontology annotations
Aspect: cellular component
Evidence codes: IDA direct assay; IEA electronic annotation; ISO sequence orthology; TAS traceable author statement

Genes annotated directly (4):
- Lama3 (laminin, alpha 3): part of, TAS PMID:21421915; IDA PMID:9264260; ISO; IEA
- Lama5 (laminin, alpha 5): part of, ISO
- Lamb3 (laminin, beta 3): part of, TAS PMID:21421915; IDA PMID:9264260; IEA
- Lamc2 (laminin, gamma 2): part of, TAS PMID:21421915; IDA PMID:9264260; IEA

GO term: laminin-332 trimer
A laminin complex composed of alpha3, beta3 and gamma2 polypeptide chains.
Identifier: GO:0005610
Synonyms: laminin-3A32 complex; laminin-5A complex
Parent terms: is a laminin trimer
